NCI-H520
Homo sapiens, Harmonizome dataset Klijn et al., Nat. Biotechnol., 2015 Cell Line Gene Mutation Profiles

Set type: cell line
Association: gene-cell line associations by mutation of gene in cell line
Measurement: single nucleotide polymorphism by microarray

Genes (122):
- ACAD11 (acyl-CoA dehydrogenase family member 11)
- ACAT2 (acetyl-CoA acetyltransferase 2)
- ACVR1B (activin A receptor type 1B)
- AFF4 (ALF transcription elongation factor 4)
- AKAP9 (A-kinase anchoring protein 9)
- ARHGEF5 (Rho guanine nucleotide exchange factor 5)
- ARMC5 (armadillo repeat containing 5)
- ARMCX4 (armadillo repeat containing X-linked 4)
- ATM (ATM serine/threonine kinase)
- AUTS2 (activator of transcription and developmental regulator AUTS2)
- BPHL (biphenyl hydrolase like)
- BPNT2 (3'(2'), 5'-bisphosphate nucleotidase 2)
- BTN3A1 (butyrophilin subfamily 3 member A1)
- CA5B (carbonic anhydrase 5B)
- CAND1 (cullin associated and neddylation dissociated 1)
- CDADC1 (cytidine and dCMP deaminase domain containing 1)
- CDIN1 (CDAN1 interacting nuclease 1)
- CEP152 (centrosomal protein 152)
- CEP55 (centrosomal protein 55)
- CHD9 (chromodomain helicase DNA binding protein 9)
- CLUH (CLUH binding protein of NUMT mRNA)
- COL7A1 (collagen type VII alpha 1 chain)
- CRACD (capping protein inhibiting regulator of actin dynamics)
- CREBBP (CREB binding lysine acetyltransferase)
- CRISPLD1 (cysteine rich secretory protein LCCL domain containing 1)
- CSNK1A1 (casein kinase 1 alpha 1)
- CXCL16 (C-X-C motif chemokine ligand 16)
- DAZAP1 (DAZ associated protein 1)
- DHX37 (DEAH-box helicase 37)
- DNA2 (DNA replication helicase/nuclease 2)
- DSP (desmoplakin)
- EFR3A (EFR3 homolog A)
- EIF3C (eukaryotic translation initiation factor 3 subunit C)
- EME2 (essential meiotic structure-specific endonuclease subunit 2)
- EP400 (E1A binding protein p400)
- ERV3-1 (endogenous retrovirus group 3 member 1, envelope)
- FILIP1L (filamin A interacting protein 1 like)
- FOSL2 (FOS like 2, AP-1 transcription factor subunit)
- GK5 (glycerol kinase 5)
- GPATCH1 (G-patch domain containing 1)
- HAT1 (histone acetyltransferase 1)
- IGSF8 (immunoglobulin superfamily member 8)
- IQGAP3 (IQ motif containing GTPase activating protein 3)
- ITPKB (inositol-trisphosphate 3-kinase B)
- KBTBD6 (kelch repeat and BTB domain containing 6)
- KICS2 (KICSTOR subunit 2)
- KIF5A (kinesin family member 5A)
- KIT (KIT proto-oncogene, receptor tyrosine kinase)
- KRABD3 (KRAB domain containing 3)
- L3MBTL3 (L3MBTL histone methyl-lysine binding protein 3)
- LAMC1 (laminin subunit gamma 1)
- LIN37 (lin-37 DREAM MuvB core complex component)
- MAN1A1 (mannosidase alpha class 1A member 1)
- MDFIC (MyoD family inhibitor domain containing)
- MDM4 (MDM4 regulator of p53)
- METTL2A (methyltransferase 2A, tRNA N3-cytidine)
- MRPS35 (mitochondrial ribosomal protein S35)
- MTERF4 (mitochondrial transcription termination factor 4)
- MYLIP (myosin regulatory light chain interacting protein)
- NCOR2 (nuclear receptor corepressor 2)
- NID2 (nidogen 2)
- NOL8 (nucleolar protein 8)
- NOP14 (NOP14 nucleolar protein)
- NPEPPS (aminopeptidase puromycin sensitive)
- NTM (neurotrimin)
- NUDT17 (nudix hydrolase 17)
- OSBPL3 (oxysterol binding protein like 3)
- P2RY11 (purinergic receptor P2Y11)
- PAXIP1 (PAX interacting protein 1)
- PKN1 (protein kinase N1)
- PLA2G4F (phospholipase A2 group IVF)
- PLCB4 (phospholipase C beta 4)
- PLS1 (plastin 1)
- PMVK (phosphomevalonate kinase)
- POLE (DNA polymerase epsilon, catalytic subunit)
- POLR3A (RNA polymerase III subunit A)
- PPAN-P2RY11 (PPAN-P2RY11 readthrough)
- PPP5D1P (PPP5 tetratricopeptide repeat domain containing 1, pseudogene)
- PSMG1 (proteasome assembly chaperone 1)
- PVRIG (PVR related immunoglobulin domain containing)
- RANBP2 (RAN binding protein 2)
- RANBP6 (RAN binding protein 6)
- RHOT1 (ras homolog family member T1)
- RHPN1 (rhophilin Rho GTPase binding protein 1)
- RIMS2 (regulating synaptic membrane exocytosis 2)
- RNF125 (ring finger protein 125)
- ROCK2 (Rho associated coiled-coil containing protein kinase 2)
- RPS6KB2 (ribosomal protein S6 kinase B2)
- RTN3 (reticulon 3)
- RUFY3 (RUN and FYVE domain containing 3)
- SACK1H (scaffolding CK1 anchoring protein H)
- SDCCAG8 (SHH signaling and ciliogenesis regulator SDCCAG8)
- SETD1B (SET domain containing 1B, histone lysine methyltransferase)
- SIPA1L1 (signal induced proliferation associated 1 like 1)
- SKI (SKI proto-oncogene)
- SRRM2 (serine/arginine repetitive matrix 2)
- SRSF12 (serine and arginine rich splicing factor 12)
- TBC1D15 (TBC1 domain family member 15)
- TICRR (TOPBP1 interacting checkpoint and replication regulator)
- TMEM131L (transmembrane 131 like)
- TNRC6A (trinucleotide repeat containing adaptor 6A)
- TOR1AIP1 (torsin 1A interacting protein 1)
- TP53 (tumor protein p53)
- TP73 (tumor protein p73)
- TPGS1 (tubulin polyglutamylase complex subunit 1)
- TRIM13 (tripartite motif containing 13)
- UBAP2 (ubiquitin associated protein 2)
- UBR1 (ubiquitin protein ligase E3 component n-recognin 1)
- UGGT2 (UDP-glucose glycoprotein glucosyltransferase 2)
- VANGL2 (VANGL planar cell polarity protein 2)
- VAV1 (vav guanine nucleotide exchange factor 1)
- VAV2 (vav guanine nucleotide exchange factor 2)
- VCAN (versican)
- VWA5B2 (von Willebrand factor A domain containing 5B2)
- WDR74 (WD repeat domain 74)
- ZFHX3 (zinc finger homeobox 3)
- ZKSCAN8 (zinc finger with KRAB and SCAN domains 8)
- ZMYM6 (zinc finger MYM-type containing 6)
- ZNF24 (zinc finger protein 24)
- ZNF480 (zinc finger protein 480)
- ZNF711 (ZFX family zinc finger ZNF711)
- ZNF865 (zinc finger protein 865)
